Organism: Homo sapiens
Source: Harmonizome dataset HMDB Metabolites of Enzymes
Set type: metabolite
Association: protein-metabolite associations by manual literature curation
Measurement: association by literature curation

Genes (34):
APOA1 APOA4 APOA5 APOB APOC3 APOE CD36 CEL CES1 CETP CPT1A CPT1B CPT2 DGAT1 DGAT2 LIPA LIPC LIPE LIPF LIPG LPL MGLL MOGAT1 MOGAT2 MOGAT3
MTTP P4HB PLB1 PNLIP PNLIPRP1 PNLIPRP2 PNPLA3 PNPLA4 SLC27A1

Gene list: TG(20:4(5Z,8Z,11Z,14Z)/20:4(5Z,8Z,11Z,14Z)/22:2(13Z,16Z))
Link: http://www.hmdb.ca/metabolites/HMDB54222
